Set: EEF2K
Organism: Homo sapiens
Source: Harmonizome dataset PhosphoSitePlus Substrates of Kinases
Set type: kinase
Association: substrate-kinase associations from low-throughput or high-throughput phosphoproteomics data
Measurement: association by data aggregation
eukaryotic elongation factor 2 kinase. This gene encodes a highly conserved protein kinase in the calmodulin-mediated signaling pathway that links activation of cell surface receptors to cell division. This kinase is involved in the regulation of protein synthesis. It phosphorylates eukaryotic elongation factor 2 (EEF2) and thus inhibits the EEF2 function. The activity of this kinase is increased in many cancers and may be a valid target for anti-cancer treatment. [provided by RefSeq, Jul 2008] (NCBI Entrez Gene Database, 29904)
Link: http://www.ncbi.nlm.nih.gov/gene/29904

Genes (1):
EEF2K
